Set: One carbon pool by folate
Species: Saccharomyces cerevisiae
Database: YeastEnrichr library KEGG 2019
Set type: genes taking part in a curated pathway

Genes (15):
ADE16, ADE17, ADE3, ADE8, CDC21, DFR1, FAU1, FMT1, GCV1, MET12, MET13, MIS1, MTD1, SHM1, SHM2
